Organism: Mus musculus
Source: miEAA, miRTarBase mature

microRNAs (1):
- mmu-miR-1197-3p

microRNA set: Rbm20
